SLC7A11
Homo sapiens, miEAA, NPInter mature

microRNAs (5):
hsa-miR-499a-3p hsa-miR-375-3p hsa-miR-142-3p hsa-miR-92a-1-5p hsa-miR-641
